Organism: Mus musculus (genes given as human orthologs)
Source: Harmonizome dataset MPO Gene-Phenotype Associations
Set type: phenotype
Association: gene-phenotype associations from phenotyping studies of knockout mice
Measurement: association by various assays depending on phenotype

Genes (60):
- AGER (advanced glycosylation end-product specific receptor)
- AGT (angiotensinogen)
- ANK1 (ankyrin 1)
- APOE (apolipoprotein E)
- ARHGDIA (Rho GDP dissociation inhibitor alpha)
- ASIP (agouti signaling protein)
- BCL2 (BCL2 apoptosis regulator)
- BCL2L11 (BCL2 like 11)
- CD151 (CD151 molecule (Raph blood group))
- CD2AP (CD2 associated protein)
- CEBPB (CCAAT enhancer binding protein beta)
- CFH (complement factor H)
- CLU (clusterin)
- COL18A1 (collagen type XVIII alpha 1 chain)
- COL4A3 (collagen type IV alpha 3 chain)
- COL4A4 (collagen type IV alpha 4 chain)
- COL4A5 (collagen type IV alpha 5 chain)
- CRIM1 (cysteine rich transmembrane BMP regulator 1)
- ESR1 (estrogen receptor 1)
- FAS (Fas cell surface death receptor)
- FOXC2 (forkhead box C2)
- FRAS1 (Fraser extracellular matrix complex subunit 1)
- GADD45A (growth arrest and DNA damage inducible alpha)
- GDNF (glial cell derived neurotrophic factor)
- GNE (glucosamine (UDP-N-acetyl)-2-epimerase/N-acetylmannosamine kinase)
- GPR4 (G protein-coupled receptor 4)
- HPRT1 (hypoxanthine phosphoribosyltransferase 1)
- INS (insulin)
- ITGA1 (integrin subunit alpha 1)
- JAK1 (Janus kinase 1)
- KIRREL1 (kirre like nephrin family adhesion molecule 1)
- LAMA5 (laminin subunit alpha 5)
- LCAT (lecithin-cholesterol acyltransferase)
- LEP (leptin)
- LEPR (leptin receptor)
- LYN (LYN proto-oncogene, Src family tyrosine kinase)
- MARK2 (microtubule affinity regulating kinase 2)
- MIR192 (microRNA 192)
- MPV17 (mitochondrial inner membrane protein MPV17)
- MTA2 (metastasis associated 1 family member 2)
- MYO1E (myosin IE)
- NFE2L2 (NFE2 like bZIP transcription factor 2)
- NOS3 (nitric oxide synthase 3)
- NOTCH2 (notch receptor 2)
- NPHS1 (NPHS1 adhesion molecule, nephrin)
- NPHS2 (NPHS2 stomatin family member, podocin)
- PDGFB (platelet derived growth factor subunit B)
- PDGFRB (platelet derived growth factor receptor beta)
- PIK3C2A (phosphatidylinositol-4-phosphate 3-kinase catalytic subunit type 2 alpha)
- PKHD1 (PKHD1 ciliary IPT domain containing fibrocystin/polyductin)
- PKN1 (protein kinase N1)
- RRM2B (ribonucleotide reductase regulatory TP53 inducible subunit M2B)
- SCTR (secretin receptor)
- SMAD3 (SMAD family member 3)
- SYK (spleen associated tyrosine kinase)
- TNFRSF13B (TNF receptor superfamily member 13B)
- TRAF3IP2 (TRAF3 interacting protein 2)
- VEGFA (vascular endothelial growth factor A)
- WAS (WASP actin nucleation promoting factor)
- WT1 (WT1 transcription factor)

Gene list: abnormal glomerular mesangium morphology
any structural anomaly of the inner layer of the glomerulus within the basement membrane surrounding the glomerular capillaries that contain the intraglomerular mesangial cells (Mammalian Phenotype Ontology, MP_0011339)
Link: http://www.informatics.jax.org/searches/Phat.cgi?id=MP:0011339
